Set: purine-containing compound catabolic process
Species: Homo sapiens
Database: Harmonizome dataset GO Biological Process Annotations 2025
Description: The chemical reactions and pathways resulting in the breakdown of a purine-containing compound, i.e. any compound that contains purine or a formal derivative thereof. (Gene Ontology, GO_0072523)
Link: http://amigo.geneontology.org/amigo/term/GO:0072523
Set type: biological process
Association: gene-biological process associations from curated gene annotations
Measurement: association by literature curation

Genes (15):
DNPH1 DPYD FITM2 MLYCD NT5C1B-RDH14 NUDT1 NUDT15 NUDT19 NUDT7 NUDT8 SOAT1 SUCLA2 SUCLG1 SUCLG2 URAD
